increased gland tumor incidence
Mus musculus, Mouse Genome Informatics, Mammalian Phenotype annotations of single-gene genotypes

greater than the expected number of tumors originating in a gland in a given population in a given time period

Identifier: MP:0010288
Synonyms: increased gland tumour incidence
Parent terms: is a abnormal gland morphology; is a increased organ/body region tumor incidence
Child terms with annotated genes: increased adrenal gland tumor incidence (13); increased testis tumor incidence (15); increased ovary tumor incidence (27); increased pancreas tumor incidence (13); increased mammary gland tumor incidence (39); increased thyroid tumor incidence (11); increased salivary gland tumor incidence (4); increased pituitary gland tumor incidence (16); increased parathyroid gland tumor incidence (2); increased prostate gland tumor incidence (9); increased thymus tumor incidence (58); increased Harderian gland tumor incidence (6); increased sebaceous gland tumor incidence (3)

Genes whose perturbation gives this phenotype (4):
- Atad5 (ATPase family, AAA domain containing 5): Atad5<Gt(RRF055)Byg>/Atad5<+> PMID:21901109
- Braf (B-Raf proto-oncogene, serine/threonine kinase): Braf<tm1Bbd>/Braf<+> PMID:21383153
- Helq (helicase, POLQ-like): Helq<Gt(RRF112)Byg>/Helq<Gt(RRF112)Byg> PMID:24005329
- Men1 (multiple endocrine neoplasia 1): Men1<tm1.1Ctre>/Men1<+> PMID:17409423; Men1<tm1Zqw>/Men1<+> PMID:12819299

Further genes annotated to more specific terms (141):
- Abraxas2 (BRISC complex subunit)
- Acp3 (acid phosphatase 3)
- Actb (actin, beta)
- Aip (aryl-hydrocarbon receptor-interacting protein)
- Apc (APC, WNT signaling pathway regulator)
- Ar (androgen receptor)
- Atm (ataxia telangiectasia mutated)
- Bap1 (Brca1 associated protein 1)
- Becn1 (beclin 1, autophagy related)
- Bhlha15 (basic helix-loop-helix family, member a15)
- Bmf (BCL2 modifying factor)
- Brca1 (breast cancer 1, early onset)
- Brca2 (breast cancer 2, early onset)
- Brip1 (BRCA1 interacting protein C-terminal helicase 1)
- Cav1 (caveolin 1, caveolae protein)
- Ccdc80 (coiled-coil domain containing 80)
- Cdc73 (cell division cycle 73, Paf1/RNA polymerase II complex component)
- Cdk5rap2 (CDK5 regulatory subunit associated protein 2)
- Cdkn1a (cyclin dependent kinase inhibitor 1A)
- Cdkn1b (cyclin dependent kinase inhibitor 1B)
- Cdkn2a (cyclin dependent kinase inhibitor 2A)
- Cdkn2c (cyclin dependent kinase inhibitor 2C)
- Chd2 (chromodomain helicase DNA binding protein 2)
- Cop1 (COP1, E3 ubiquitin ligase)
- Cul9 (cullin 9)
- Dclre1a (DNA cross-link repair 1A)
- Dkc1 (dyskeratosis congenita 1, dyskerin)
- Dnd1 (DND microRNA-mediated repression inhibitor 1)
- Drd2 (dopamine receptor D2)
- E2f1 (E2F transcription factor 1)
- Eaf2 (ELL associated factor 2)
- Egr1 (early growth response 1)
- Epm2a (epilepsy, progressive myoclonic epilepsy, type 2 gene alpha)
- Etv6 (ets variant 6)
- Fancf (Fanconi anemia, complementation group F)
- Fbxo4 (F-box protein 4)
- Fdxr (ferredoxin reductase)
- Fen1 (flap structure specific endonuclease 1)
- Foxo3 (forkhead box O3)
- Frmd3 (FERM domain containing 3)
- Fshr (follicle stimulating hormone receptor)
- Fzr1 (fizzy and cell division cycle 20 related 1)
- Gcgr (glucagon receptor)
- Gon4l (gon-4 like)
- Gpx7 (glutathione peroxidase 7)
- H2ax (H2A.X variant histone)
- Hace1 (HECT domain and ankyrin repeat containing, E3 ubiquitin protein ligase 1)
- Hic1 (hypermethylated in cancer 1)
- Hmgn1 (high mobility group nucleosomal binding domain 1)
- Hprt1 (hypoxanthine phosphoribosyltransferase 1)
- Hras (Hras proto-oncogene, GTPase)
- Htatip2 (HIV-1 Tat interactive protein 2)
- Ifng (interferon gamma)
- Igh (immunoglobulin heavy chain complex)
- Igh-V (immunoglobulin heavy chain variable region)
- Ikzf1 (IKAROS family zinc finger 1)
- Ing2 (inhibitor of growth family, member 2)
- Inha (inhibin alpha)
- Kitl (kit ligand)
- Kras (Kras proto-oncogene, GTPase)
- Lats1 (large tumor suppressor)
- Ldah (lipid droplet associated hydrolase)
- Lig4 (ligase IV, DNA, ATP-dependent)
- Lzts1 (leucine zipper, putative tumor suppressor 1)
- Mcm4 (minichromosome maintenance complex component 4)
- Mcm8 (minichromosome maintenance 8 homologous recombination repair factor)
- Mcm9 (minichromosome maintenance 9 homologous recombination repair factor)
- Mdm2 (MDM2 proto-oncogene)
- Met (met proto-oncogene, receptor tyrosine kinase)
- Mgmt (O-6-methylguanine-DNA methyltransferase)
- Mir146 (microRNA 146)
- Mlh1 (mutL homolog 1)
- Msh2 (mutS homolog 2)
- Msh5 (mutS homolog 5)
- Msmb (beta-microseminoprotein)
- Mtf1 (metal response element binding transcription factor 1)
- Nbn (nibrin)
- Ndrg2 (N-myc downstream regulated gene 2)
- Nf1 (neurofibromin 1)
- Nf2 (neurofibromin 2)
- Nkx3-1 (NK3 homeobox 1)
- Nr0b1 (nuclear receptor subfamily 0, group B, member 1)
- Nsmce2 (NSE2/MMS21 homolog, SMC5-SMC6 complex SUMO ligase)
- Pcsk2 (proprotein convertase subtilisin/kexin type 2)
- Pcsk6 (proprotein convertase subtilisin/kexin type 6)
- Per2 (period circadian clock 2)
- Pinx1 (PIN2/TERF1 interacting, telomerase inhibitor 1)
- Pml (promyelocytic leukemia)
- Pms2 (PMS1 homolog2, mismatch repair system component)
- Pold1 (polymerase (DNA directed), delta 1, catalytic subunit)
- Pole4 (polymerase (DNA-directed), epsilon 4 (p12 subunit))
- Pomc (pro-opiomelanocortin-alpha)
- Ppard (peroxisome proliferator activator receptor delta)
- Prdm2 (PR domain containing 2, with ZNF domain)
- Prdx1 (peroxiredoxin 1)
- Prf1 (perforin 1 (pore forming protein))
- Prkar1a (protein kinase, cAMP dependent regulatory, type I, alpha)
- Prkdc (protein kinase, DNA activated, catalytic polypeptide)
- Prl (prolactin)
- Prlr (prolactin receptor)
- Pten (phosphatase and tensin homolog)
- Rad50 (RAD50 double strand break repair protein)
- Rb1 (RB transcriptional corepressor 1)
- Rc3h1 (RING CCCH (C3H) domains 1)
- Ret (ret proto-oncogene)
- Rgsc1033
- Rgsc1324
- Rgsc1328
- Rgsc142
- Rint1 (RAD50 interactor 1)
- Rnf8 (ring finger protein 8)
- Runx1 (runt related transcription factor 1)
- S100a4 (S100 calcium binding protein A4)
- Sav1 (salvador family WW domain containing 1)
- Sf1 (splicing factor 1)
- Sirt2 (sirtuin 2)
- Skil (SKI-like proto-oncogene)
- Smad4 (SMAD family member 4)
- Smarca4 (SWI/SNF related, matrix associated, actin dependent regulator of chromatin, subfamily a, member 4)
- Spi1 (Spi-1 proto-oncogene)
- Sptbn1 (spectrin beta, non-erythrocytic 1)
- Srpx (sushi-repeat-containing protein)
- Stat1 (signal transducer and activator of transcription 1)
- Stk3 (serine/threonine kinase 3)
- Stk38 (serine/threonine kinase 38)
- Tbrg1 (transforming growth factor beta regulated gene 1)
- Tcf3 (transcription factor 3)
- Tcf7 (transcription factor 7, T cell specific)
- Thim (thymoma insertional mutation)
- Thrb (thyroid hormone receptor beta)
- Tnk1 (tyrosine kinase, non-receptor, 1)
- Tom1l2 (target of myb1-like 2 (chicken))
- Trim37 (tripartite motif-containing 37)
- Trim62 (tripartite motif-containing 62)
- Trp53 (transformation related protein 53)
- Trp53bp1 (transformation related protein 53 binding protein 1)
- Trp53bp2 (transformation related protein 53 binding protein 2)
- Trp73 (transformation related protein 73)
- Uimc1 (ubiquitin interaction motif containing 1)
- Xrcc6 (X-ray repair cross complementing 6)
- Zeb1 (zinc finger E-box binding homeobox 1)
